GO term: negative regulation of chaperone-mediated autophagy
Species: Xenopus laevis
Database: Gene Ontology annotations
Description: Any process that stops, prevents or reduces the frequency, rate or extent of chaperone-mediated autophagy.
Identifier: GO:1904715
Synonyms: down regulation of chaperone-mediated autophagy; down-regulation of chaperone-mediated autophagy; downregulation of chaperone-mediated autophagy
Parent terms: is a negative regulation of autophagy; is a negative regulation of protein catabolic process; is a regulation of chaperone-mediated autophagy
Regulates: negatively regulates chaperone-mediated autophagy
Aspect: biological process
Evidence codes: IEA electronic annotation

Genes annotated directly (1):
- ctsa.L (cathepsin A L homeolog): acts upstream of or within, IEA
